Organism: Homo sapiens
Source: DisGeNET, all sources
Class: Disease or Syndrome

Score below 0.1, mostly text-mined (10):
- AR (androgen receptor)
- COMT (catechol-O-methyltransferase)
- OPRM1 (opioid receptor mu 1)
- POMC (proopiomelanocortin)
- SCN9A (sodium voltage-gated channel alpha subunit 9)
- TYRP1 (tyrosinase related protein 1)
- TRPV1 (transient receptor potential cation channel subfamily V member 1)
- TP63 (tumor protein p63)
- TBPL1 (TATA-box binding protein like 1)
- IS1 (Adolescent idiopathic scoliosis)

Disease: Chronic pain syndrome
UMLS: C1298685
